Organism: Homo sapiens
Source: Harmonizome dataset GO Biological Process Annotations 2025
Set type: biological process
Association: gene-biological process associations from curated gene annotations
Measurement: association by literature curation

Genes (19):
IRAK3 SHFL ETF1 IGF1R CLEC16A BNIP3 TECPR1 ATG5 INSR ATG12 TBC1D25 GBA1 UPF1 OGFOD1 HDAC6 SLN CLN3 GSPT1 TNF

Gene list: regulation of protein-containing complex disassembly
Link: http://amigo.geneontology.org/amigo/term/GO:0043244
